# aspartate-semialdehyde dehydrogenase (NADP+) activity

Organism: Candidozyma auris
Source: Gene Ontology annotations
Aspect: molecular function
Evidence codes: IEA electronic annotation

Catalysis of the reaction: L-aspartate 4-semialdehyde + NADP+ + phosphate = 4-phospho-L-aspartate + H+ + NADPH.

Genes annotated directly (1):
- CJI97_003721: enables, IEA

Identifier: GO:0004073
Parent terms: is a oxidoreductase activity, acting on the aldehyde or oxo group of donors, NAD or NADP as acceptor
